# SME1

Organism: Saccharomyces cerevisiae
Source: YeastEnrichr library PPI Hubs BioGRID 2018
Set type: interaction partners of the named gene

Genes (52):
- BRR2 (ATP-dependent RNA helicase BRR2)
- CBC2 (nuclear cap-binding protein subunit CBC2)
- CCR4 (CCR4-NOT core exoribonuclease subunit CCR4)
- CEF1 (Cef1p)
- CLF1 (Clf1p)
- DHH1 (DExD/H-box ATP-dependent RNA helicase DHH1)
- EST1 (Est1p)
- EST2 (telomerase reverse transcriptase)
- GIS2 (mRNA-binding translational activator GIS2)
- HSH155 (U2 snRNP complex subunit HSH155)
- HSP26 (chaperone protein HSP26)
- INH1 (ATPase inhibitor)
- LEA1 (U2 snRNP complex subunit LEA1)
- LSM2 (Sm-like protein LSM2)
- LSM3 (U4/U6-U5 snRNP complex subunit LSM3)
- MPT5 (Mpt5p)
- MUD1 (Mud1p)
- NAB2 (mRNA-binding protein NAB2)
- NAM8 (Nam8p)
- PER33 (Per33p)
- POM33 (nucleoporin POM33)
- POP6 (ribonuclease P/MRP protein subunit POP6)
- POP7 (ribonuclease P/MRP protein subunit POP7)
- PRP19 (E3 ubiquitin-protein ligase PRP19)
- PRP2 (DEAH-box RNA-dependent ATPase PRP2)
- PRP31 (U4/U6-U5 snRNP complex subunit PRP31)
- PRP4 (U4/U6-U5 snRNP complex subunit PRP4)
- PRP40 (snoRNA-splicing protein PRP40)
- PRP6 (U4/U6-U5 snRNP complex subunit PRP6)
- PRP8 (U4/U6-U5 snRNP complex subunit PRP8)
- PRP9 (SF3a splicing factor complex subunit PRP9)
- PUF3 (mRNA-binding protein PUF3)
- RRG7 (Rrg7p)
- RSE1 (U2 snRNP complex subunit RSE1)
- SMB1 (mRNA splicing protein SMB1)
- SMD1 (mRNA splicing protein SMD1)
- SMD2 (mRNA splicing protein SMD2)
- SMD3 (mRNA splicing protein SMD3)
- SME1 (mRNA splicing protein SME1)
- SMX2 (mRNA splicing protein SMX2)
- SMX3 (mRNA splicing protein SMX3)
- SNP1 (U1 snRNP complex subunit SNP1)
- SNU114 (U5 snRNP GTPase SNU114)
- SNU66 (U4/U6-U5 snRNP complex subunit SNU66)
- SRB2 (Srb2p)
- SRO9 (Sro9p)
- SSB2 (Hsp70 family ATPase SSB2)
- STO1 (Sto1p)
- TLC1 (ncRNA)
- YHC1 (Yhc1p)
- YNL092W (S-adenosylmethionine-dependent methyltransferase)
- YOR097C (uncharacterized protein)
